microRNA set: chromatin assembly or disassembly
Species: Mus musculus
Database: miEAA, miRPathDB GO Biological process mature

microRNAs (3):
- mmu-miR-1a-3p
- mmu-miR-206-3p
- mmu-miR-222-3p
